Transcription factor: ZNF75D (zinc finger protein 75D)
Species: Homo sapiens
Database: ChEA3 tissue library, skin
Content: genes co-expressed with the factor in samples of this tissue

Co-expressed genes (300):
ZC3H11A, MAP3K1, CLK4, MARCHF1, TULP4, NAB1, CLASP2, ATAD2B, EPS15, FBXW7, N4BP2L1, TMEM106B, CTDSPL2, PCMTD1, ABCA5, RELCH, ARAP2, KMT2E, HIPK1, FAM135A, P2RY14, VPS13C, NHLRC3, SMARCA2, CNOT6L,
ARL5A, INO80D, TMEM168, FBXO3, VPS36, CPEB2, LY75, BCL11B, CPEB3, BRWD3, GAN, CLCN3, TNFRSF19, TMEM65, RCOR3, ARID1B, LRIG2, YPEL2, HOOK3, ATP7A, TAF1, XRN1, CD200R1, ITPRID2, CLEC2A,
ATP8B4, CSF2RB, MAF, NEBL, BRWD1, RMND5A, TANC1, RNF149, RORA, MAP3K2, TPRG1, OTUD1, CA13, SLC10A5, ZBTB6, HAL, PCF11, HIPK3, CD1A, SH3BP2, INTS6L, RETREG1, ZC3H6, PGAP1, AC005189.6,
GATM, AADACL2, ARHGAP12, PPP1R2, TFAP2C, ARID4B, PJA2, CEP83, ZC2HC1A, CD1E, PDCD4, MOB1B, RAB14, MBTD1, OSBPL8, RSL24D1P4, SLC30A9, SASH1, BCL2, SELENOP, AFF1, CARD8, AXIN2, N4BP2L2, BICRAL,
RABGAP1L, ARPIN, MIER3, GTF2A1, CNTNAP3B, ZNF273, PLEKHA1, EVI5, TET2, ABCA6, RP11-569G9.7, PLEKHF2, MAP4K5, ZRANB2, PPP4R3A, NDUFA5, ACADL, PTGER3, FOXN2, NAPEPLD, MYLIP, ZNRF2, ID4, ARGLU1, RASA2,
GLCCI1, CDC42SE2, SIAH1, TMPRSS11GP, CLDN8, RASGRP1, ZBTB33, MPP7, CENPC, CILK1, ZNF236, RUNDC3B, UVSSA, DDHD1, MDFIC, ITGA9, USP32P2, GJA1, PHF10, PPM1L, BAZ2B, TIAM1, IL33, MKRN1, CH507-9B2.9,
RTN1, ENDOU, HECA, AFTPH, EIF4E3, DSG1, OXR1, SLC9C1, WWP1, DLG2, KRAS, NPY1R, KLRF2, DYNC1LI2, P2RY1, SUCNR1, PTGDR, SLC16A10, BTC, USP6, SOS2, NFIA, AGO4, LONRF1, ANKRD46,
GPBP1, YTHDC2, FAM76B, CLIP4, ANGPTL5, MS4A6A, GPR18, CHPT1, ALG13, SHTN1, RAPGEF4, MON2, BKGD, OTUD7A, ZDHHC17, KLF8, SMARCAD1, PCMTD2, USP32P1, PLEKHH2, ZNF548, NFIB, SLC35F5, GIPC2, CCDC152,
UBN2, VAPA, REST, CMPK1, CELF2, NAP1L2, LRRC1, ABI1, PPM1B, SHOC2, CDC37L1, CREBZF, CACNB2, H3-3B, EEF1AKMT2, HEATR5B, NMNAT3, MBNL2, PREPL, KLHL24, ITM2A, CDK13, FEM1B, HP1BP3, KIF21A,
IL7, EGLN1, LMBRD2, ZNF431, HYCC2, RAP2A, ANKRD12, BTAF1, RP11-430L17.1, TRA2A, ATG2B, ARHGEF6, KLRA1P, CTD-2287O16.1, FCER1A, CCR6, RAB11A, TAPT1, ZNF736, CLEC5A, PHYHIPL, ARFGEF1, APPL1, SOX6, NCOA2,
YTHDC1, ITM2B, JMY, KLF11, IRF2BP2, ZKSCAN1, MYLK4, HACE1, SLC19A2, SESN3, KRIT1, ZDHHC21, TRPM7, IRF8, GALNT1, KIF13A, RP11-35D5.4, RLIG1, MTURN, CD9, ZBTB18, KRT77, EXOSC6, SLC15A1, RC3H1,
CLPX, AC006042.8, CLINT1, LRRC75A, ZBTB43, SLC71A3P, FMO1, CCL15-CCL14, RP11-731D1.1, STX7, GGTA1P, NIPAL1, ATF7IP2, YIPF6, GCH1, DNAJB14, RERGL, LPAR6, RPL23, CLDND1, POLR2M, GLDN, CLK1, NPIPB9, BRAF
